Organism: Homo sapiens
Source: TransmiR v3, ChIP-seq

Level 1: binding at a predicted promoter (83):
- hsa-mir-1289-1
- hsa-mir-4633
- hsa-mir-3913-1
- hsa-mir-4437
- hsa-mir-6775
- hsa-mir-1301
- hsa-mir-6784
- hsa-mir-3675
- hsa-mir-101-2
- hsa-mir-3145
- hsa-mir-12119
- hsa-mir-2467
- hsa-mir-455
- hsa-mir-595
- hsa-mir-129-2
- hsa-mir-885
- hsa-mir-26a-1
- hsa-mir-3064
- hsa-mir-4793
- hsa-mir-153-2
- hsa-mir-6730
- hsa-mir-606
- hsa-mir-6753
- hsa-mir-3680-2
- hsa-mir-3134
- hsa-mir-3648-1
- hsa-mir-1302-3
- hsa-mir-3150b
- hsa-mir-3913-2
- hsa-mir-107
- hsa-mir-558
- hsa-mir-4785
- hsa-mir-4734
- hsa-mir-10525
- hsa-mir-3649
- hsa-mir-12136
- hsa-mir-21
- hsa-mir-3163
- hsa-mir-4726
- hsa-mir-4678
- hsa-mir-6505
- hsa-mir-670
- hsa-mir-4728
- hsa-mir-5787
- hsa-mir-6859-2
- hsa-mir-4441
- hsa-mir-146b
- hsa-mir-563
- hsa-mir-3940
- hsa-mir-4440
- hsa-mir-7161
- hsa-mir-1302-10
- hsa-mir-8075
- hsa-mir-608
- hsa-mir-5047
- hsa-mir-5707
- hsa-mir-6772
- hsa-mir-192
- hsa-mir-3661
- hsa-mir-5187
- hsa-mir-760
- hsa-mir-194-2
- hsa-mir-4696
- hsa-mir-4757
- hsa-mir-4521
- hsa-mir-4648
- hsa-mir-626
- hsa-mir-8066
- hsa-mir-6724-1
- hsa-mir-3200
- hsa-mir-612
- hsa-mir-3605
- hsa-mir-564
- hsa-mir-7-3
- hsa-mir-1304
- hsa-mir-3142
- hsa-mir-146a
- hsa-mir-616
- hsa-mir-10401
- hsa-mir-5093
- hsa-mir-6744
- hsa-mir-1296
- hsa-mir-1255a

Level 2: binding at a promoter supported by high-throughput data (82):
hsa-mir-6824, hsa-mir-4438, hsa-mir-2277, hsa-mir-4707, hsa-mir-877, hsa-mir-6866, hsa-mir-6512, hsa-mir-1288, hsa-mir-4448, hsa-mir-7109, hsa-mir-580, hsa-mir-4771-2, hsa-mir-6748, hsa-mir-33a, hsa-mir-611, hsa-mir-5001, hsa-mir-2909, hsa-mir-4744, hsa-mir-103a-2, hsa-mir-5089, hsa-mir-4721, hsa-mir-3646, hsa-mir-3146, hsa-mir-4515, hsa-mir-933,
hsa-mir-6516, hsa-mir-4720, hsa-mir-3662, hsa-mir-3189, hsa-mir-4263, hsa-mir-4434, hsa-mir-6862-1, hsa-mir-942, hsa-mir-5697, hsa-mir-4730, hsa-mir-5009, hsa-mir-1278, hsa-mir-454, hsa-mir-6859-3, hsa-mir-6766, hsa-mir-591, hsa-mir-588, hsa-mir-548o-2, hsa-mir-6812, hsa-mir-2116, hsa-mir-3651, hsa-mir-762, hsa-mir-5094, hsa-mir-6843, hsa-mir-1236,
hsa-mir-4727, hsa-mir-628, hsa-mir-4804, hsa-mir-6862-2, hsa-mir-5091, hsa-mir-3680-1, hsa-mir-4774, hsa-mir-6802, hsa-mir-3192, hsa-mir-6803, hsa-mir-4503, hsa-mir-6878, hsa-mir-499a, hsa-mir-7111, hsa-mir-3150a, hsa-mir-3128, hsa-mir-6125, hsa-mir-544b, hsa-mir-1253, hsa-mir-6804, hsa-mir-630, hsa-mir-4642, hsa-mir-1285-1, hsa-mir-301a, hsa-mir-4506,
hsa-mir-4485, hsa-mir-6832, hsa-mir-3181, hsa-mir-3115, hsa-mir-3611, hsa-mir-375, hsa-mir-636

Transcription factor: PITX1 (paired like homeodomain 1)
